GO term: eye pigment granule organization
Species: Macaca mulatta
Database: Gene Ontology annotations
Description: A process that is carried out at the cellular level which results in the assembly, arrangement of constituent parts, or disassembly of intracellular pigment storage granules in the eye.
Identifier: GO:0008057
Synonyms: eye pigment granule organisation
Parent terms: is a pigment granule organization
Aspect: biological process
Evidence codes: IBA biological aspect of ancestor

Genes annotated directly (1):
- BLOC1S4 (biogenesis of lysosomal organelles complex 1 subunit 4): involved in, IBA
